# F-actin capping protein complex

Organism: Gallus gallus
Source: Gene Ontology annotations
Aspect: cellular component
Evidence codes: IBA biological aspect of ancestor; IEA electronic annotation

A heterodimer consisting of alpha and beta subunits that binds to and caps the barbed ends of actin filaments, thereby regulating the polymerization of actin monomers but not severing actin filaments.

Genes annotated directly (1):
- ADD2 (adducin 2): part of, IEA

Genes annotated directly: part of, IEA; IBA (4):
- CAPZA1 (capping actin protein of muscle Z-line alpha subunit 1)
- CAPZA2 (capping actin protein of muscle Z-line alpha subunit 2)
- CAPZA3 (capping actin protein of muscle Z-line alpha subunit 3)
- CAPZB (capping actin protein of muscle Z-line beta subunit)

Identifier: GO:0008290
Parent terms: is a protein-containing complex; part of actin cytoskeleton
